Organism: Homo sapiens
Source: RegNetwork

Targets (5):
- GATA4 (GATA binding protein 4)
- MYH6 (myosin heavy chain 6)
- MYL7 (myosin light chain 7)
- NKX2-5 (NK2 homeobox 5)
- NPPA (natriuretic peptide A)

Regulator: JARID2 (jumonji and AT-rich interaction domain containing 2)
